regulation of MAP kinase activity (GO:0043405)
Mus musculus, miEAA, GO Annotations indirect mature

microRNAs (23):
- mmu-miR-9-5p
- mmu-miR-448-3p
- mmu-let-7b-5p
- mmu-miR-297a-5p
- mmu-miR-466i-3p
- mmu-miR-24-2-5p
- mmu-miR-758-3p
- mmu-miR-669h-3p
- mmu-miR-340-5p
- mmu-miR-669i
- mmu-miR-19b-3p
- mmu-miR-329-3p
- mmu-miR-149-5p
- mmu-miR-15a-5p
- mmu-miR-26a-5p
- mmu-miR-425-5p
- mmu-miR-669k-3p
- mmu-miR-301b-3p
- mmu-miR-181a-5p
- mmu-miR-24-3p
- mmu-miR-669j
- mmu-miR-1927
- mmu-miR-362-3p
